GO term: ribonucleoside triphosphate catabolic process
Species: Mus musculus
Database: Gene Ontology annotations
Description: The chemical reactions and pathways resulting in the breakdown of a ribonucleoside triphosphate, a compound consisting of a nucleobase linked to a ribose sugar esterified with triphosphate on the sugar.
Identifier: GO:0009203
Synonyms: ribonucleoside triphosphate breakdown; ribonucleoside triphosphate catabolism; ribonucleoside triphosphate degradation
Parent terms: is a nucleoside phosphate catabolic process
Child terms with annotated genes: purine ribonucleoside triphosphate catabolic process (1); pyrimidine ribonucleoside triphosphate catabolic process (1)
Aspect: biological process
Evidence codes: IBA biological aspect of ancestor; IDA direct assay; IEA electronic annotation; ISO sequence orthology; ISS sequence or structural similarity

Genes annotated directly (6):
- Entpd1 (ectonucleoside triphosphate diphosphohydrolase 1): involved in, IBA
- Entpd2 (ectonucleoside triphosphate diphosphohydrolase 2): involved in, IDA PMID:18404504; IDA PMID:9624117; IBA; ISO; 1 more
- Entpd3 (ectonucleoside triphosphate diphosphohydrolase 3): involved in, IDA PMID:15130768; ISS; IBA; IEA; 1 more
- Entpd4 (ectonucleoside triphosphate diphosphohydrolase 4): involved in, IBA
- Entpd7 (ectonucleoside triphosphate diphosphohydrolase 7): acts upstream of or within, ISO PMID:11278936 | involved in, IBA
- Entpd8 (ectonucleoside triphosphate diphosphohydrolase 8): involved in, IDA PMID:15122917; IBA; ISO; IEA

Further genes annotated to more specific terms (1):
Itpa
